Transcription factor: CXXC4 (CXXC finger protein 4)
Species: Homo sapiens
Database: ChEA3 tissue library, lymphatic
Content: genes co-expressed with the factor in samples of this tissue

Co-expressed genes (300):
RP11-703I16.3, CRYM, POU3F3, RP11-768G7.1, PNLIP, GPHA2, TKTL2, RP11-421K23.1, FOXG1, LHX2, WIF1, PLEKHG4B, AK4P3, SUMO1P1, WARS1P1, COX20, COL6A4P2, MAJIN, CD1D, RP11-437B10.1, RP11-1252D15.1, CTC-260E6.9, PLD5, IZUMO4, RP11-793I11.1,
RP11-379K17.5, LDHAL6DP, SHISA3, ASH2LP1, SMIM14, IGHV3-15, RP11-240G22.1, ELFN2, RP11-345J4.6, PLEKHG7, RP11-510M2.8, RP11-401E5.2, WNT3, IGKV2D-23, ALOX5, OR7E154P, HNRNPKP5, RP11-159D12.5, PSPC1, FCRL2, RASSF6, PLEKHO1, RP11-517P14.7, CCDC73, TMBIM7P,
TBC1D9, PLEKHA2, OR1H1P, CTD-2542C24.3, CCDC50, RP11-91K8.4, RP11-974F13.1, ERLEC1P1, OR13A1, ATP5MC1P1, ATP2A1, SKOR1, YBX2, SCAMP5, IGKV1D-39, ATOSA, PNOC, RP11-46B11.2, OR7E22P, FADS3, AC097374.2, IQSEC3, MNDA, AC131056.6, APBB1IP,
STAC3, PDCL2, IGHV4-34, LARP7, DASS-397D15.4, AP003419.11, DUSP22, RP1-228P16.1, CCZ1B, ZDHHC21, PCGF3, KHDRBS2, TUBB2B, GRIA4, RP11-6L6.2, NPM1P25, MAGED4B, TEX21P, CTD-3093B17.2, IGLV3-19, LL22NC03-22A12.9, SNRPCP3, ADAMTS7P4, FAM81A, FAM90A1,
TRIM64B, EEF1D, ADM2, FAM90A12, MFHAS1, OR2H2, BCRP4, CLMN, PSD2, CTD-2547E10.5, PPP1R17, SYCP2L, RALGPS2, SPIB, RP11-106M3.2, ENO3, CFAP144, RP11-168A11.4, BICD1, CNIH2, DRC11L, RP11-11N6.1, BCAT2, GFOD3P, ZSWIM9,
PDCL3P4, RPL23AP33, CHN2, MTSS1, PRR36, AC105402.3, ZFTA, C19orf18, PNMA5, FCGR2B, PPP1R9B, RP11-723O4.3, IL19, ZNF232, CEPT1, RP11-166B2.1, OR7E126P, WASHC2C, AARSD1, RP11-113K21.3, RP11-368J21.4, CH17-232I21.1, VN1R37P, IGKV2-23, AC092651.1,
ABCA6, KCNK9, ZNF22, RP11-643G16.3, SNX29P1, TMSB4XP6, RP11-404K5.1, AF001550.9, PTMAP1, RP11-79D8.2, HNRNPU, AC087350.1, SYK, RP11-348H3.4, SNX29P2, ZNF595, UPF3A, RPL39P38, ZNF32, SH3BP5, RP11-78F17.3, BCKDHB, IGLVVI-22-1, CRAMP1, OPRL1,
RP11-89K11.1, CDK3, HNRNPDL, BMP8A, STARD5, RHOXF2, ZRANB2, ZNF529, SOX11, SAPCD1, RP11-301M17.1, RP11-119H12.4, CD79B, ZNF404, RCC2, LOC100421166, CD79A, MTND6P22, B3GAT1, ARL6IP4, SEPTIN14P4, PCP2, RP11-318K12.3, RP11-1134I14.6, C10orf143,
RP11-561C5.7, TRIM60P18, KCP, ADPRHL1, GM2A, LYN, RUBCNL, RP11-113C12.4, OR1P1, PRPF31, PAGE2B, TBC1D26, CPEB2, FKBP4, TMEM265, PATZ1, COXFA4P2, THAP9, RP11-803B1.2, NPM1P10, KCNG2, EPHA10, CCDC191, MTUS2, HCG22,
TMEM31, NSUN6, MAFA, IGLVI-56, IFT57, MCMDC2, PTMA, BMS1, RGS7, DCLK2, XPO6P1, STIM2, AGAP4, HSPA14, ZNF705B, OR52N4, ISL2, CARHSP1, AC073464.11, SRSF9, RP13-726E6.2, FAM90A2P, RPL21P40, PGGT1B, CTC-281F24.5,
NSFL1C, ZNF608, IGLV10-67, FCRL3, NUMA1, GOLGA2P10, ZNF705EP, ZNF532, AP4B1, RFPL3S, MEX3B, PHEX, ACSM3, LINC03043, AC018804.6, MYCN, RP4-604G5.3, GPR42, LL22NC03-80A10.6, RP11-108M9.5, RBM5, NREP, ZNF710, ANXA6, CICP16,
AC005154.7, MDP1, ZNF23, MRPS9, NAPSB, NPAS1, HRK, CELF6, FDCSP, NEURL4, ZFP90, WEE2, MYL6B, CFAP44, AZGP1P1, PTPRJ, CDK2, ZNF603P, ZNF839, CAPN3, RP11-795F19.5, DNMT3A, RP11-986G18.3, RPS28P7, DENND6A
